Dowling-Degos disease
Homo sapiens, Alliance of Genome Resources disease annotations

A pigmentation disease characterized by a reticulate pattern of abnormally dark skin coloring, particularly in the body's folds and creases.

Identifier: DOID:0060256
Synonyms: acropigmentatio reticularis; dark dot disease; DDD; Dowling-Degos-Kitamura disease; reticular pigment anomaly of flexures; RPK
Parent terms: is a Hyperpigmentation; is a Genetic Skin Diseases; is a Papulosquamous Skin Diseases
Child terms with annotated genes: reticulate acropigmentation of Kitamura (1)
Evidence codes: IAGP association of genotype and phenotype

Associated genes (3):
- KRT5 (keratin 5): implicated, IAGP
- POFUT1 (protein O-fucosyltransferase 1): implicated, IAGP
- POGLUT1 (protein O-glucosyltransferase 1): implicated, IAGP

Further genes annotated to more specific terms (1):
- ADAM10 (ADAM metallopeptidase domain 10)
